Endothelial cells, Embryoid body
Homo sapiens, singleCellBase

Papers: Single-Cell RNA Sequencing of Human Embryonic Stem Cell Differentiation Delineates Adverse Effects of Nicotine on Embryonic Development
Tissue: Embryoid body

Markers, PMID 30827876 (2):
- DDIT3 (DNA damage inducible transcript 3)
- GDF15 (growth differentiation factor 15)
